# tetrahydrobiopterin metabolic process

Organism: Mus musculus
Source: Gene Ontology annotations
Aspect: biological process
Evidence codes: IMP mutant phenotype

The chemical reactions and pathways involving tetrahydrobiopterin, the reduced form of biopterin (2-amino-4-hydroxy-6-(1,2-dihydroxypropyl)-pteridine). It functions as a hydroxylation coenzyme, e.g. in the conversion of phenylalanine to tyrosine.

Genes annotated directly (4):
- Gch1 (GTP cyclohydrolase 1): involved in, IMP PMID:19286659; IMP PMID:7524491
- Pts (6-pyruvoyl-tetrahydropterin synthase): involved in, IMP PMID:11517215
- Abcc1 (ATP-binding cassette, sub-family C member 1): acts upstream of or within, IMP (part of response to angiotensin; occurs in aorta) PMID:17272743
- Spr (sepiapterin reductase): acts upstream of or within, IMP (occurs in brain) PMID:16532389 | involved in, IMP PMID:23647001

Further genes annotated to more specific terms (4):
- Pcbd1 (pterin 4 alpha carbinolamine dehydratase/dimerization cofactor of hepatocyte nuclear factor 1 alpha (TCF1) 1)
- Pcbd2 (pterin 4 alpha carbinolamine dehydratase/dimerization cofactor of hepatocyte nuclear factor 1 alpha (TCF1) 2)
- Dhfr (dihydrofolate reductase)
- Qdpr (quinoid dihydropteridine reductase)

Identifier: GO:0046146
Synonyms: 5,6,7,8-tetrahydrobiopterin metabolic process; tetrahydrobiopterin metabolism
Parent terms: is a diol metabolic process; is a pteridine-containing compound metabolic process
Child terms with annotated genes: tetrahydrobiopterin biosynthetic process (7)
